Organism: Aspergillus nidulans FGSC A4
Source: Gene Ontology annotations
Aspect: biological process
Evidence codes: IEA electronic annotation

Genes annotated directly (1):
- ANIA_03057: involved in, IEA

GO term: prenylcysteine catabolic process
The chemical reactions and pathways resulting in the breakdown of prenylcysteine, 3-methyl-2-buten-1-yl-cysteine, a derivative of the amino acid cysteine formed by the covalent addition of a prenyl residue.
Identifier: GO:0030328
Synonyms: prenylcysteine breakdown; prenylcysteine catabolism; prenylcysteine degradation
Parent terms: is a modified amino acid catabolic process
